Organism: Macaca mulatta
Source: Gene Ontology annotations
Aspect: biological process
Evidence codes: IBA biological aspect of ancestor; IEA electronic annotation

Genes annotated directly (2):
- COX15 (cytochrome c oxidase assembly homolog COX15): involved in, IBA; IEA
- COX10: involved in, IBA; IEA

Genes annotated directly: involved in, IEA (7):
UROS, CPOX, ALAD, ALAS1, UROD, PPOX, HMBS

GO term: heme A biosynthetic process
The chemical reactions and pathways resulting in the formation of heme A, a derivative of heme found in cytochrome aa3.
Identifier: GO:0006784
Synonyms: haem A biosynthesis; haem A biosynthetic process; heme A anabolism; heme A biosynthesis; heme A formation; heme A synthesis
Parent terms: is a heme biosynthetic process
